lumpy
Caenorhabditis elegans, WormEnrichr library Phenotype AutoRIF Predicted zscore

Set type: genes predicted for the term from their co-expression with genes already linked to it

Genes (200):
unc-53, C14A4.12, camt-1, cfi-1, nrx-1, Y102A11A.3, lin-2, spv-1, lfi-1, gon-1, pat-2, K05F1.6, eps-8, egl-19, sma-10, gid-2, dgk-1, tmem-24, F54D1.6, wdfy-3, uig-1, egl-44, gbb-1, ncr-1, saeg-1,
tat-2, R07E4.1, mig-6, lrk-1, nhr-119, nhr-97, unc-22, unc-89, ZC190.4, nep-21, klp-4, unc-80, unc-83, let-805, ampd-1, T19D12.6, F21C10.7, hir-1, atgp-1, cest-26, dep-1, K09A9.6, F39C12.1, ace-2, tom-1,
unc-2, gtl-1, T28D6.4, nhr-3, mlk-1, tub-2, exc-5, F32B5.7, Y64G10A.7, acy-1, T28C6.7, kin-2, nep-2, sma-9, gon-2, ptr-5, ceh-18, clip-1, ptp-1, cpna-2, dig-1, dyc-1, unc-70, deb-1, unc-13,
mrp-1, unc-44, tpa-1, egl-15, tax-6, feh-1, unc-36, jph-1, ncx-2, ctbp-1, aex-3, dpy-31, C11E4.6, rbc-1, hum-4, kin-29, sorb-1, tps-1, ifp-1, lim-8, unc-43, tag-278, hif-1, dec-7, hlb-1,
mpz-1, F10G8.8, frm-3, frm-7, kcc-2, ketn-1, bug-1, vhp-1, T13H5.1, lev-10, mup-4, inx-1, ifb-1, lim-9, gap-1, itx-1, plc-1, gei-1, dys-1, unc-52, fln-2, pat-12, dnbp-1, frm-1, twk-8,
cca-1, lrp-1, tln-1, kin-36, vab-10, zoo-1, F55H12.3, M04C3.1, H03A11.2, W05F2.4, unc-16, unc-10, trak-1, rig-6, pitp-1, mca-3, vab-19, mca-2, sem-4, C34F6.10, F42C5.9, cpna-1, wdr-62, shn-1, emb-9,
unc-68, bar-1, catp-7, dlk-1, hda-4, che-3, let-23, myo-3, rpm-1, let-2, F13D2.1, slo-1, lin-59, unc-103, Y34B4A.4, jac-1, cst-2, cccp-1, che-10, catp-1, H11E01.3, unc-64, tag-343, C18C4.7, rga-5,
mgl-2, him-4, unc-82, smp-2, T23F2.2, unc-73, pes-7, lin-14, F07A11.4, egl-10, zfh-2, F26F12.3, ifo-1, ptp-3, par-1, dapk-1, lin-18, bam-2, cdh-1, rskn-2, gcy-28, F43B10.1, acy-3, fhod-1, plx-2
